# tibial deviation of toes

Organism: Homo sapiens
Source: Harmonizome dataset HPO Gene-Disease Associations
Set type: phenotype
Association: gene-phenotype associations by mapping disease genes to disease phenotypes
Measurement: association by data aggregation

Genes (7):
- CHD7 (chromodomain helicase DNA binding protein 7)
- EIF4A3 (eukaryotic translation initiation factor 4A3)
- FGF10 (fibroblast growth factor 10)
- FGFR2 (fibroblast growth factor receptor 2)
- FGFR3 (fibroblast growth factor receptor 3)
- SATB2 (SATB homeobox 2)
- SEMA3E (semaphorin 3E)

Link: http://compbio.charite.de/hpoweb/showterm?id=HP:0100499
